Organism: Caenorhabditis elegans
Source: Alliance of Genome Resources curated wild-type expression

Genes expressed here (63):
- unc-32 (V-type proton ATPase 116 kDa subunit a 1): (Nematoda Life Stage, in situ reporter) PMID:11110798
- F47B8.3 (Glutaredoxin domain-containing protein): (Nematoda Life Stage, in situ reporter) PMID:18284693
- riok-1 (Serine/threonine-protein kinase RIO1): (Nematoda Life Stage, in situ reporter) PMID:24929033
- lin-14 (Protein lin-14): (Nematoda Life Stage, in situ reporter) PMID:22692424
- unc-51 (Serine/threonine-protein kinase unc-51): (Nematoda Life Stage, in situ reporter) PMID:16887826; (Nematoda Life Stage, in situ reporter) PMID:9242488
- madd-4 (Protein madd-4): (Nematoda Life Stage, in situ reporter) PMID:15723795
- syg-1 (Ig-like domain-containing protein;Synaptogenesis protein syg-1): (Nematoda Life Stage, in situ reporter) PMID:17612406; (Nematoda Life Stage, in situ reporter) PMID:19341471
- inx-14 (Innexin-14): (Nematoda Life Stage, in situ reporter) PMID:19621339
- alr-1 (Homeobox ARX homolog alr-1): (Nematoda Life Stage, immunohistochemistry) PMID:15790968
- flp-11 (SPLDEEDFAPESPLQ-amide): (Nematoda Life Stage, in situ reporter) PMID:15236235
- vab-8 (Kinesin-like protein vab-8): (Nematoda Life Stage, immunohistochemistry) PMID:9581759
- ntc-1 (Nematocin): (Nematoda Life Stage, in situ reporter) PMID:23112335
- unc-30 (Homeobox domain-containing protein;Homeobox protein unc-30): (Nematoda Life Stage, immunohistochemistry) PMID:7997265
- mod-1 (Serotonin-gated chloride channel mod-1): (Nematoda Life Stage, in situ reporter) PMID:23023001
- unc-40 (Netrin receptor unc-40): (Nematoda Life Stage, in situ reporter) PMID:8861903
- nlp-15 (Neuropeptide-Like Protein): (Nematoda Life Stage, in situ reporter) PMID:17612406
- snf-11 (Transporter): (Nematoda Life Stage, in situ reporter) PMID:15542610
- crml-1 (CARMIL pleckstrin homology domain-containing protein): (Nematoda Life Stage, in situ reporter) PMID:19244282; (Nematoda Life Stage, in situ reporter) PMID:21611156
- zag-1 (Zinc finger E-box-binding homeobox protein zag-1): (Nematoda Life Stage, in situ reporter) PMID:30291162
- inx-3 (Innexin-3): (Nematoda Life Stage, in situ reporter) PMID:19621339
- npr-1 (Neuropeptide receptor npr-1): (Nematoda Life Stage, in situ reporter) PMID:12410311
- unc-3 (Transcription factor unc-3): (Nematoda Life Stage, immunohistochemistry) PMID:9502737
- ddr-2 (Discoidin domain-containing receptor tyrosine kinase B): (Nematoda Life Stage, in situ reporter) PMID:27984580
- irx-1 (Putative iroquois-class homeodomain protein irx-1): (Nematoda Life Stage, in situ reporter) PMID:22031882
- unc-5 (Netrin receptor unc-5): (Nematoda Life Stage, in situ reporter) PMID:10631179
- myrf-1 (Myelin regulatory factor homolog 1, N-terminal): (L1 larva Ce, in situ reporter) PMID:28441531; (L2 larva Ce, in situ reporter) PMID:28441531
- srsx-30 (G-protein coupled receptors family 1 profile domain-containing protein): (Nematoda Life Stage, in situ reporter) PMID:29293491
- pan-1 (P-granule-associated novel protein 1): (L2 larva Ce, expression assay) PMID:33950834; (L1 larva Ce, expression assay) PMID:33950834
- lin-29 (C2H2-type domain-containing protein;Zinc finger transcription factor lin-29): (adult Ce, expression assay) PMID:30599092; (L4 larva Ce, expression assay) PMID:30599092
- F55C12.4 (uncharacterized protein): (Nematoda Life Stage, in situ reporter) PMID:15780142; (Nematoda Life Stage, in situ reporter) PMID:17612406
- rpy-1 (43 kDa receptor-associated protein of the synapse homolog): (Nematoda Life Stage, in situ reporter) PMID:15723795
- lgc-58 (Ligand-Gated ion Channel): (Nematoda Life Stage, in situ reporter)
- pde-4 (Phosphodiesterase;putative 3',5'-cyclic-AMP phosphodiesterase pde-4): (L1 larva Ce, in situ reporter) PMID:29033363
- mab-9 (T-box protein 12): (Nematoda Life Stage, in situ reporter) PMID:18358469; (Nematoda Life Stage, in situ reporter) PMID:17612406; 1 more
- pat-3 (Integrin beta pat-3): (Nematoda Life Stage, in situ reporter) PMID:31109965
- unc-8 (Degenerin unc-8): (Nematoda Life Stage, in situ reporter) PMID:9010209
- gar-3 (Muscarinic acetylcholine receptor gar-3): (Nematoda Life Stage, in situ reporter) PMID:17287516
- tiam-1 (DH domain-containing protein): (Nematoda Life Stage, in situ reporter) PMID:22570618
- lgc-46 (putative ligand-gated ion channel 46): (Nematoda Life Stage, in situ reporter) PMID:17612406
- cle-1 (Collagen alpha-1(XVIII) chain;Endostatin domain-containing protein;Fibronectin type-III domain-containing protein): (Nematoda Life Stage, in situ reporter) PMID:11257122
- gpr-158 (G-protein coupled receptors family 3 profile domain-containing protein): (Nematoda Life Stage, in situ reporter) PMID:17612406
- unc-41 (Putative stoned B-like protein): (Nematoda Life Stage, in situ reporter) PMID:22808098
- atg-13 (Autophagy-related protein 13 homolog): (Nematoda Life Stage, in situ reporter) PMID:19377305
- acr-14 (AcetylCholine Receptor): (Nematoda Life Stage, in situ reporter) PMID:15780142; (Nematoda Life Stage, in situ reporter) PMID:17612406; 1 more
- hmr-1 (Cadherin-related hmr-1): (Nematoda Life Stage, in situ reporter) PMID:11790304
- rskd-1 (PX domain-containing protein): (Nematoda Life Stage, in situ reporter) PMID:11997343
- wrk-1 (Ig-like domain-containing protein): (Nematoda Life Stage, in situ reporter) PMID:19341471
- acr-12 (AcetylCholine Receptor): (Nematoda Life Stage, in situ reporter) PMID:23536067; (Nematoda Life Stage, in situ reporter) PMID:15723795
- oig-1 (Immunoglobulin domain-containing protein oig-1): (Nematoda Life Stage, in situ reporter) PMID:15723795; (embryo Ce, in situ reporter) PMID:26083757; 2 more
- hbl-1 (C2H2-type domain-containing protein;Hunchback-like protein): (Nematoda Life Stage, in situ reporter) PMID:22325199
- inx-10 (Innexin;Innexin-10): (Nematoda Life Stage, in situ reporter) PMID:19621339
- mdl-1 (Mad-like protein 1): (Nematoda Life Stage, in situ reporter) PMID:31393064
- unc-9 (Innexin;Innexin unc-9): (Nematoda Life Stage, in situ reporter) PMID:19621339
- tns-1 (Tensin homolog): (Nematoda Life Stage, in situ reporter) PMID:31109965
- unc-14 (RUN domain-containing protein): (Nematoda Life Stage, in situ reporter) PMID:16887826; (Nematoda Life Stage, in situ reporter) PMID:9242488
- unc-42 (Homeobox protein unc-42): (Nematoda Life Stage, immunohistochemistry) PMID:10207148
- flp-13 (SPSAVPLIRF-amide): (Nematoda Life Stage, in situ reporter) PMID:15723795; (Nematoda Life Stage, in situ reporter) PMID:15882588; 2 more
- ilys-4 (lysozyme): (Nematoda Life Stage, in situ reporter) PMID:15723795
- unc-7 (Innexin;Innexin unc-7): (Nematoda Life Stage, in situ reporter) PMID:19621339
- lin-4 (ncRNA): (Nematoda Life Stage, in situ reporter) PMID:22692424
- syg-2 (Nephrin;Synaptogenesis protein syg-2): (Nematoda Life Stage, in situ reporter) PMID:19341471
- twk-30 (Fibronectin type-III domain-containing protein): (Nematoda Life Stage, in situ reporter) PMID:15723795
- unc-25 (Glutamate decarboxylase;Glutamate decarboxylase 1): (Nematoda Life Stage, in situ reporter) PMID:15723795; (Nematoda Life Stage, expression assay) PMID:8332190

Further genes annotated to more specific terms (39):
dve-1, ceh-20, ceh-48, dkf-1, unc-46, lin-39, ceh-58, dop-3, nsy-7, ceh-89, coq-8, ceh-44, mab-5, ceh-74, ceh-13, nmgp-1, lin-41, cnd-1, flp-3, lev-8, kin-20, ceh-39, unc-62, ceh-30, ceh-16,
egl-5, ceh-38, efn-2, ced-10, ceh-82, ptl-1, ceh-88, unc-47, ceh-21, sng-1, ceh-100, ceh-18, ceh-41, ina-1

Structure: DD neuron
Neuron class of six motoneurons, with cell bodies in the ventral cord, which innervate dorsal muscles. Each cell has a short, posteriorly directed and a longer, anteriorly directed process emanating from its cell body. The anterior process has a branch, which leaves the ventral cord as a commissure and runs round to the dorsal cord.
Identifier: WBbt:0005270
Parent terms: is a GABAergic neuron; is a motor neuron
Child terms with annotated genes: DD6 (42); DD5 (38); DD4 (38); DD3 (40); DD2 (39); DD1 (39)
